# 16232199-Table2

Organism: Homo sapiens
Source: Harmonizome dataset GeneSigDB Published Gene Signatures
Set type: PubMedID
Association: gene-PubMedID associations by PubMedID of publication reporting gene signature
Measurement: association by data aggregation

Genes (27):
ABCG2, AFP, AR, BMI1, BRAF, BRCA2, CDK5, EGFR, ETV5, FGF5, FGF9, FLT1, FLT3, IGFBP1, IL6, KLF12, MAGEA2, MBIP, MCF2, MET, MTAP, PCDH15, PGR, PIBF1, PMS2,
RB1, TAX1BP1

Study: PMID:16232199
Link: http://genesigdb.org/genesigdb/signaturedetail.jsp?signatureId=16232199-Table2
